# mitochondrial respirasome assembly

Organism: Arabidopsis thaliana
Source: Gene Ontology annotations
Aspect: biological process
Evidence codes: IEA electronic annotation; IMP mutant phenotype

The aggregation, arrangement and bonding together of respiratory enzyme complexes I, III and IV of the mitochondrial inner membrane to form a large supercomplex.

Genes annotated directly (3):
- AT5G59410 (Rab5-interacting family protein): involved in, IEA
- AT2G29020 (Rab5-interacting family protein): involved in, IEA
- AT4G27585 (SPFH/Band 7/PHB domain-containing membrane-associated protein family): acts upstream of or within, IMP PMID:24424325

Identifier: GO:0097250
Synonyms: mitochondrial respiratory chain supercomplex assembly; mitochondrial respiratory supercomplex assembly
Parent terms: is a mitochondrion organization; is a mitochondrial respiratory chain complex assembly
